Organism: Mus musculus
Source: Gene Ontology annotations
Aspect: biological process
Further genes annotated only to more specific terms: 498
Evidence codes: IMP mutant phenotype

Genes annotated directly (1):
- Abcc1 (ATP-binding cassette, sub-family C member 1): acts upstream of or within, IMP (part of response to fluid shear stress; occurs in endothelial cell; has input glutathione disulfide) PMID:16123331

GO term: export from cell
The directed movement of some substance from a cell, into the extracellular region. This may occur via transport across the plasma membrane or via exocytosis.
Identifier: GO:0140352
Parent terms: is a transport; is a cellular process
Child terms with annotated genes: secretion by cell (429); xenobiotic export from cell (15); export across plasma membrane (63); lipid export from cell (14); migracytosis (8)
